Organism: Homo sapiens
Source: Rat Genome Database disease ontology annotations
Evidence codes: EXP inferred from experiment; IEP expression pattern

Genes annotated directly (4):
- KDR (kinase insert domain receptor): IEP PMID:23221067
- CRB1 (crumbs cell polarity complex component 1): EXP from CTD PMID:11389483
- CTC1 (CST telomere replication complex component 1): EXP from CTD PMID:22267198
- VEGFA (vascular endothelial growth factor A): severity, IEP PMID:23221067

Further genes annotated to more specific terms (6):
CTNNA1 BAP1 RHO RCBTB1 STN1 POT1

Disease: retinal telangiectasia
A group of rare, idiopathic, congenital retinal vascular anomalies affecting the retinal capillaries. It is characterized by dilation and tortuosity of retinal vessels and formation of multiple aneurysms, with different degrees of leakage and exudates emanating from the blood vessels.
Identifier: DOID:7736
Synonyms: retinal telangiectases; retinal telangiectasis
Parent terms: is a telangiectasis; is a retinal vascular disease
Child terms with annotated genes: Coats disease (7); Idiopathic Juxtafoveal Retinal Telangiectasia (1)
